microRNA set: Arthritis
Species: Homo sapiens
Database: miEAA, miRWalk Diseases mature

microRNAs (5):
- hsa-miR-19a-3p
- hsa-miR-124-3p
- hsa-miR-146a-5p
- hsa-miR-19b-3p
- hsa-miR-21-5p
